GO term: growth factor activity
Species: Drosophila melanogaster
Database: Gene Ontology annotations
Description: The function that stimulates a cell to grow or proliferate. Most growth factors have other actions besides the induction of cell growth or proliferation.
Identifier: GO:0008083
Parent terms: is a receptor ligand activity
Aspect: molecular function
Evidence codes: IBA biological aspect of ancestor; IEA electronic annotation; IMP mutant phenotype

Genes annotated directly (4):
- bnl (branchless): enables, IEA; IBA
- NT1 (Neurotrophin 1): enables, IMP PMID:19018662; IBA
- spz (spatzle): enables, IMP PMID:19018662; IBA
- spz5 (spatzle 5): enables, IMP PMID:19018662; IBA

Genes annotated directly: enables, IEA (14):
- Pvf1 (PDGF- and VEGF-related factor 1)
- dpp (decapentaplegic)
- miple2 (midkine and pleiotrophin 2)
- gbb (glass bottom boat)
- pyr (pyramus)
- Pvf2 (PDGF- and VEGF-related factor 2)
- myo (myoglianin)
- ths (thisbe)
- miple1 (midkine and pleiotrophin 1)
- mav (maverick)
- scw (screw)
- Actbeta (Activin-beta)
- Pvf3 (PDGF- and VEGF-related factor 3)
- daw (dawdle)

Genes annotated directly: enables, IBA (4):
Manf, spz3, spz4, spz6
